Organism: Homo sapiens
Source: miEAA, GO Annotations indirect mature

microRNAs (40):
hsa-miR-100-5p hsa-miR-1226-3p hsa-miR-124-5p hsa-miR-129-5p hsa-miR-149-5p hsa-miR-192-5p hsa-miR-199a-5p hsa-miR-216a-5p hsa-miR-216b-5p hsa-miR-221-3p hsa-miR-26a-5p hsa-miR-26b-5p hsa-miR-29b-2-5p hsa-miR-30a-3p hsa-miR-30a-5p hsa-miR-30b-3p hsa-miR-30b-5p hsa-miR-30c-5p hsa-miR-30d-5p hsa-miR-30e-5p hsa-miR-3148 hsa-miR-330-3p hsa-miR-34a-5p hsa-miR-376b-3p hsa-miR-3978
hsa-miR-4272 hsa-miR-4635 hsa-miR-4699-5p hsa-miR-4709-3p hsa-miR-503-5p hsa-miR-5087 hsa-miR-548e-5p hsa-miR-5579-5p hsa-miR-5583-3p hsa-miR-6124 hsa-miR-659-3p hsa-miR-8068 hsa-miR-9-5p hsa-miR-935 hsa-miR-98-5p

microRNA set: phosphatidylinositol 3-kinase complex, class III, type I (GO:0034271)
